# Brain - Putamen (Basal Ganglia) Male 30-39

Organism: Homo sapiens
Source: Enrichr library GTEx Tissues V8 2023
Set type: genes expressed above or below average in a tissue or tissue sample
Resource: https://gtexportal.org/home/

Up-regulated or higher (100):
- RASD2 (RASD family member 2)
- GPR88 (G protein-coupled receptor 88)
- GPR149 (G protein-coupled receptor 149)
- SPEF1 (sperm flagellar and cilia associated 1)
- CTXN1 (cortexin 1)
- LRRTM3 (leucine rich repeat transmembrane neuronal 3)
- RGS9 (regulator of G protein signaling 9)
- DRD1 (dopamine receptor D1)
- HTR1D (5-hydroxytryptamine receptor 1D)
- ARPP21 (cAMP regulated phosphoprotein 21)
- C6orf141 (chromosome 6 open reading frame 141)
- SLC25A23 (solute carrier family 25 member 23)
- KCNF1 (potassium voltage-gated channel modifier subfamily F member 1)
- NGEF (neuronal guanine nucleotide exchange factor)
- NRGN (neurogranin)
- PENK (proenkephalin)
- GPR139 (G protein-coupled receptor 139)
- DRD2 (dopamine receptor D2)
- JAKMIP1 (janus kinase and microtubule interacting protein 1)
- BCR (BCR activator of RhoGEF and GTPase)
- NETO1 (neuropilin and tolloid like 1)
- FKBP1B (FKBP prolyl isomerase 1B)
- CHRM4 (cholinergic receptor muscarinic 4)
- LINGO3 (leucine rich repeat and Ig domain containing 3)
- COCH (cochlin)
- SCN4B (sodium voltage-gated channel beta subunit 4)
- GAD2 (glutamate decarboxylase 2)
- PLSCR5 (phospholipid scramblase family member 5)
- TAC1 (tachykinin precursor 1)
- HPCA (hippocalcin)
- TMEM158 (transmembrane protein 158)
- DGKB (diacylglycerol kinase beta)
- GPR6 (G protein-coupled receptor 6)
- ONECUT2 (one cut homeobox 2)
- GPR52 (G protein-coupled receptor 52)
- FBXL16 (F-box and leucine rich repeat protein 16)
- HTR6 (5-hydroxytryptamine receptor 6)
- CALB1 (calbindin 1)
- ENTPD3 (ectonucleoside triphosphate diphosphohydrolase 3)
- RESP18 (regulated endocrine specific protein 18)
- PDE10A (phosphodiesterase 10A)
- SLC35D3 (solute carrier family 35 member D3)
- ADORA2A (adenosine A2a receptor)
- SIX3 (SIX homeobox 3)
- KCTD1 (potassium channel tetramerization domain containing 1)
- LRRN1 (leucine rich repeat neuronal 1)
- KCTD17 (potassium channel tetramerization domain containing 17)
- KLF16 (KLF transcription factor 16)
- DACT2 (dishevelled binding antagonist of beta catenin 2)
- PCP4 (Purkinje cell protein 4)
- KCNQ3 (potassium voltage-gated channel subfamily Q member 3)
- PHACTR1 (phosphatase and actin regulator 1)
- LRTM2 (leucine rich repeat transmembrane protein 2)
- KCNAB1 (potassium voltage-gated channel subfamily A regulatory beta subunit 1)
- CACNG4 (calcium voltage-gated channel auxiliary subunit gamma 4)
- HS3ST5 (heparan sulfate-glucosamine 3-sulfotransferase 5)
- DLX6 (distal-less homeobox 6)
- CDH8 (cadherin 8)
- CHAT (choline O-acetyltransferase)
- GRM3 (glutamate metabotropic receptor 3)
- ST8SIA3 (ST8 alpha-N-acetyl-neuraminide alpha-2,8-sialyltransferase 3)
- RGS7BP (regulator of G protein signaling 7 binding protein)
- GSG1L (GSG1 like)
- SP9 (Sp9 transcription factor)
- EYA1 (EYA transcriptional coactivator and phosphatase 1)
- VAX1 (ventral anterior homeobox 1)
- MINDY4B (MINDY family member 4B)
- RGS14 (regulator of G protein signaling 14)
- SYNDIG1L (synapse differentiation inducing 1 like)
- HCN2 (hyperpolarization activated cyclic nucleotide gated potassium and sodium channel 2)
- PDE1B (phosphodiesterase 1B)
- PPP3CA (protein phosphatase 3 catalytic subunit alpha)
- PRKCB (protein kinase C beta)
- PCP4L1 (Purkinje cell protein 4 like 1)
- PTPN5 (protein tyrosine phosphatase non-receptor type 5)
- LRRC10B (leucine rich repeat containing 10B)
- RGS8 (regulator of G protein signaling 8)
- GBX2 (gastrulation brain homeobox 2)
- ANO3 (anoctamin 3)
- PPP1R1B (protein phosphatase 1 regulatory inhibitor subunit 1B)
- RIC8B (RIC8 guanine nucleotide exchange factor B)
- ARPP19 (cAMP regulated phosphoprotein 19)
- NCDN (neurochondrin)
- CYP46A1 (cytochrome P450 family 46 subfamily A member 1)
- AP1S1 (adaptor related protein complex 1 subunit sigma 1)
- ATP2B1 (ATPase plasma membrane Ca2+ transporting 1)
- PLPPR1 (phospholipid phosphatase related 1)
- GNG7 (G protein subunit gamma 7)
- PLCB1 (phospholipase C beta 1)
- ARHGAP11B (Rho GTPase activating protein 11B)
- ANKRD34B (ankyrin repeat domain 34B)
- ZNF883 (zinc finger protein 883)
- LRP3 (LDL receptor related protein 3)
- KCNH4 (potassium voltage-gated channel subfamily H member 4)
- SOWAHA (sosondowah ankyrin repeat domain family member A)
- AMBN (ameloblastin)
- LRRTM1 (leucine rich repeat transmembrane neuronal 1)
- CORT (cortistatin)
- GNAL (G protein subunit alpha L)
- ROBO2 (roundabout guidance receptor 2)
